Organism: Macaca mulatta
Source: Gene Ontology annotations
Aspect: biological process
Evidence codes: IEA electronic annotation

Genes annotated directly (1):
- BAP1 (BRCA1 associated deubiquitinase 1): involved in, IEA

Further genes annotated to more specific terms (1):
- SMIM1 (small integral membrane protein 1)

GO term: nucleate erythrocyte differentiation
The process in which a myeloid precursor cell acquires specializes features of an erythrocyte with a nucleus, as found in non-mammalian vertebrates such as birds.
Identifier: GO:0043363
Synonyms: nucleate RBC differentiation; nucleate red blood cell differentiation
Parent terms: is a erythrocyte differentiation
Child terms with annotated genes: nucleate erythrocyte development (1)
